PMC4196925-pone.0109760.s005.xlsx-Supp Table 1 Genes In Immune mo-E2F1 Mod E2F1
Homo sapiens, Enrichr library Rummagene transcription factors

Study: PMC4196925
Set type: gene sets mined from supplementary tables of open-access papers
Resource: https://rummagene.com/

Genes (95):
UNG, TSEN15, CENPU, CCAR2, ORC1, CTBP1, STMN1, INTS7, CENPO, KIFC1, ELP6, CCDC28B, AMOT, NDUFV1, TRPV2, MCM2, AGK, PCYT2, FANCI, CDCA5, PPIL2, CROT, LSS, MTA2, MCM3,
NABP2, CHST12, DENND2D, UAP1, MCM4, LLGL1, E2F1, FEN1, KIFAP3, ACOT7, MVD, MOGS, PRF1, FAIM, STK39, TATDN2, ITGB7, POGLUT3, SSX2IP, RANGRF, ANXA6, PGAP3, TCF19, PRIM2, FBXL6,
EZH2, EML2, GMNN, KLHDC4, GZMA, TYMS, CD38, CRELD2, SMC2, FANCC, UBFD1, ARPC5L, IFI27L1, FANCG, BAHD1, CCDC92, MVK, RNF8, ARHGEF19, YARS1, CEP250, CCDC102A, GLMN, RRM2, IFI27L2,
WDR62, SPINDOC, BOK, FBXO5, DCLRE1A, ZFPM1, EBP, PCNA, UHRF1, CD7, CHPF, ILKAP, CTPS1, SBK1, RAB29, RAB2B, RAB27B, RMDN3, RECQL4, IFI27
